Organism: Homo sapiens
Source: ChEA3 tissue library, other lower GI
Content: genes co-expressed with the factor in samples of this tissue

Co-expressed genes (300):
RP1-13D10.2, RP11-382A20.1, PPIAP17, AC074121.4, RTN3P1, MAPRE1P1, AC004066.2, CTAGE13P, AC015977.5, RPL35AP15, HINT1P1, KRT8P32, NEUROG2, AC090602.2, RP11-385M4.2, RP11-227D13.2, ALDOAP1, NIFKP1, AC016724.6, CYP26C1, HMGB1P13, FEZF1, CBY3, RP11-172C16.4, FOXB2,
KRT8P5, KRTAP10-2, KRT18P68, RP11-731J8.1, CNN2P9, KRT8P30, RP1-102G20.2, SPDYE14, RP11-781E19.1, SDAD1P2, SLC15A5, CLPSL2, CPSF4L, TSSK1A, RP11-350O14.18, EEF1A1P36, SNX5P1, RP11-760D2.13, RPL22P11, HBZP1, KRT8P14, MEPE, ALOXE3, AC090286.2, RP11-48O20.5,
PDCD1, CBX3P3, AC068134.10, RP11-259G18.2, NDUFB8P2, HMGB3P10, KREMEN2, AC006461.2, TUBAP1, RP11-216L13.17, KRT8P9, SRSF9P1, FABP5P1, TSSK6, TBC1D3C, CFL1P3, CST4, RP11-57C13.5, KRTAP5-9, XRCC6P2, CLDN24, H3C11, IGLV1-36, MBL3P, EGR4,
AK6P2, CD24P4, RPS3AP26, OR7A5, ZSWIM4, RP11-236P24.1, RP11-727F15.14, RP11-366M4.2, TRIM80P, LL0XNC01-240C2.1, RPSAP13, TBC1D3, GAPDHP2, ADARB2, PIP, RPL27AP8, RP5-1120P11.4, DDX11L2, SMOC1, RPL7AP2, RP11-211A18.2, CTD-2105E13.6, RPL17P45, KRT18P11, RP11-368M16.3,
AIMP1P1, CTC-512J14.7, TBCAP3, MTND2P38, MTND2P31, KRT18P25, TLCD1, RGS9BP, GNMT, RP11-250H24.6, HSFY1, SOX30, RAC1P3, RP11-340I6.6, OR7E91P, MTND2P29, GJD3, TNRC18P1, LUZP4P1, FAM8A6P, TUBA3GP, PRB3, RP11-651P23.4, RPS19P1, RP11-385D13.1,
H3C9P, CBR3, DHH, RPL29P22, CST1, MYBPHL, RPSAP8, RPL7AP73, EIF5AP2, ZIM2, CNFN, FBXW11P1, RPL7P52, RP11-710M11.1, ATP5F1E, C19orf53, RP11-309P22.1, DMBX1, RP11-10G12.2, C1orf122, HSPA8P14, CYP51A1P3, RPL35AP19, RP11-561B11.1, RP11-458I7.1,
RPS4XP2, PLPP5, RP11-25H11.1, CH17-125A10.1, RP11-1O7.1, FBXL9P, AC018638.1, NLRP5, CREB3L1, RP3-407E4.4, C2CD4D, HDDC3, RP1-317E23.6, CLIC3, SEMA4A, TMED10P1, KRT18P24, MFSD6L, RPS3P2, GS1-309P15.4, KRTCAP3, ABCC6P2, PTCHD4, TESMIN, TP53TG5,
RPS3AP44, HMGA1P8, XAGE5, RPL3P13, GPR152, KRT8P24, NALF2, SDSL, AJM1, MSANTD1, CYB5A, MASTL, FBXL16, CTBP2P3, KRT16P1, RPL5P3, RP11-324J13.1, MT1F, RPL4P1, EPO, MAP1LC3B2, OR6T1, TMEM221, NQO1, GYG1P1,
RP11-419M24.1, FOLR1, PXMP4, P2RX6, KCTD4, XXBAC-BPG246D15.9, RP11-142L4.2, LEKR1, SLC25A48, UQCRFS1P2, TMEM141, FRAT2, SPMIP8, FAM32BP, FAM8A5P, RPL7L1P10, CALM1P2, UNC5A, KRT10-AS1, RP5-1106E3.1, FAM177B, RPS18P12, KRT8P43, ETV2, AKR1B1P1,
GMPR, RP11-259G18.3, EAF2, EEF1GP4, PEBP4, RPF2P1, CLPSL1, RP11-544O24.2, DUOXA1, RNF183, ECHDC3, CATSPERD, FBXW4P1, RASA4DP, C10orf62, SCGB1D2, ADAM30, USP17L15, RP11-717K11.2, MTND5P14, NUDT16, CSRP2, CD52, ACOT1, SYNE4,
PNLIPP1, CDH20, ZNF672, FXYD4, TEKT4P2, ACOT4, FAM162A, RPS10P28, NEK2, CTD-2006C1.10, TMSB10, ZNF880, ATP6V1G1, HMGB1P36, FBXL15, SLC39A2, BOLA2P1, RPS20P23, STX19, MEIG1, VAMP8, SFTPA2, SYCE1L, CD300LD, SLC7A4,
RP11-126O22.6, COQ7, RP11-385J1.3, OBSCN-AS1, FDFT1, RAB25, TRPT1, RP11-807H22.5, TSTD1, ZNF528, TUSC2, RGS17P1, YBX1P2, SAMD10, CETP, ERVMER34-1, SWT1, ANKRD53, AC109486.1, TMED6, PRB4, ZNF408, C6orf52, RP11-599B13.6, MVK

Transcription factor: FOXD4L3 (forkhead box D4 like 3)
